positive regulation of gluconeogenesis
Bos taurus, Gene Ontology annotations

Any process that activates or increases the frequency, rate or extent of gluconeogenesis.

Identifier: GO:0045722
Synonyms: up regulation of gluconeogenesis; up-regulation of gluconeogenesis; upregulation of gluconeogenesis
Parent terms: is a regulation of gluconeogenesis; is a positive regulation of biosynthetic process; is a positive regulation of glucose metabolic process
Regulates: positively regulates gluconeogenesis
Aspect: biological process
Evidence codes: IBA biological aspect of ancestor; IEA electronic annotation; IMP mutant phenotype; ISS sequence or structural similarity

Genes annotated directly (7):
- DDB1 (damage specific DNA binding protein 1): involved in, ISS
- FOXO1 (forkhead box O1): involved in, ISS; IBA
- GCG (glucagon): involved in, IMP PMID:8069456; IBA
- PRKAG1 (protein kinase AMP-activated non-catalytic subunit gamma 1): involved in, IBA
- PRKAG2 (protein kinase AMP-activated non-catalytic subunit gamma 2): involved in, IBA
- PRKAG3 (protein kinase AMP-activated non-catalytic subunit gamma 3): involved in, IBA
- SIRT7 (sirtuin 7): involved in, ISS

Genes annotated directly: involved in, IEA (4):
CRY1, CTDSPL2, PRKACA, SIRT1
